MP_ABNORMAL_ORAL_CAVITY_MORPHOLOGY
Mus musculus, MSigDB 2026.2.Mm, Mammalian Phenotype Ontology

any structural anomaly of the anatomical cavity at the start of the digestive tract that is enclosed by the mouth

Exact source: MP:0013818

Members (11):
- Crkl (Crk like proto-oncogene, adaptor protein)
- Fuz (fuzzy planar cell polarity protein)
- Gata3 (GATA binding protein 3)
- Ngfr (nerve growth factor receptor (TNFR superfamily, member 16))
- Sh3pxd2a (SH3 and PX domains 2A)
- Fam83h
- Sfn (stratifin)
- Psph (phosphoserine phosphatase)
- Hhat (hedgehog acyltransferase)
- Irf6 (interferon regulatory factor 6)
- Specc1l (sperm antigen with calponin homology and coiled-coil domains 1-like)
